# GSC (goosecoid homeobox)

Organism: Homo sapiens
Source: ChEA3 tissue library, ovary
Content: genes co-expressed with the factor in samples of this tissue

Co-expressed genes (300):
KRT18P15, TPT1P5, IL3, RP11-151H2.3, CFL1P5, ARL6IP1P2, HLFP1, RP11-790I12.6, TAAR3P, RP11-618I10.4, SIGLEC30P, RPL32P35, MAPK6P2, OR2T11, GPR52, RP11-38O14.5, FRG2LP, RP11-618N24.1, AC019178.2, GRHL3, RP11-571M6.15, SETP6, IFIT6P, UGT1A12P, FGGY,
KRT18P9, AC013429.5, RP11-697H10.1, RP11-35N6.6, RP11-545G3.2, METTL15P1, RP11-680L20.1, TUBB8P6, AC016582.2, MTND5P2, U47924.6, FCN3, RPL17P17, SMYD1, RP11-476C8.2, TEX29, GPR37, RP11-472I20.6, AC018463.4, MRPL57P8, ZNF596, FAM90A11, G6PC2, CIROZ, CH17-53B9.2,
CTA-246H3.8, RPL7P35, PHB1P7, RBM22P13, RP11-488C13.1, TBC1D13, AC009967.3, ACOD1, CTC-359D24.3, CPHL1P, RP11-429A20.2, EIF5AP4, PRR18, GRAMD4P8, PHB1P2, COX20, RP11-404G16.2, RASA4DP, PLA2G4B, BOLL, ST13P2, ZNF583, GJB7, RP11-10A2.1, NHP2P1,
ADAM3A, RP11-325E5.4, RP11-346C16.1, RPL5P5, HMGN1P14, APOC4, FAM227B, CLVS1, FYTTD1P1, NEK2P4, ERICH5, IVL, CECR2, SKP1P1, SAR1AP1, AC005477.1, RPSAP21, RPS4XP8, TUBG2, UBE2D3P1, NME2P1, FOXI2, LRRC46, C3orf22, GLT1D1,
RP11-324H7.1, LRRC63, RP5-1000K24.2, LRRFIP1P1, OR6J1, KRT18P36, MTND4P16, DUSP7, RP11-345P4.6, TNPO1P1, PKD1L2, RPTN, SLC35D4, MYL6BP1, CKMT2, HSCB, NEUROD6, SLCO1B7, BIVM-ERCC5, UBXN8, GEMIN2, MS4A4E, RP11-1221G12.2, MAPK6P4, AMDHD1,
ILDR2, MTATP8P1, AGGF1P1, LDHAL6A, BOLA2P2, MTFR2, CTD-2104P17.1, PLD5, KLHL7, FLJ42102, LDHAP5, AC004953.1, RPL7AP34, DRD1, CAPN3, MT1B, SLC41A2, ENOX1, DCAF8L1, AKAP7, DNAAF4, CACNA2D4, AC062016.3, CARD14, SRARP,
CRIP3, FBP1, FAM174B, RP11-114M5.1, CEP19, PA2G4P1, CTC-451P13.1, TRGC1, ANKRD7, AC073551.1, THEM4, AC004386.4, PHACTR2P1, ADAMTS7P4, DMGDH, FTOP1, NAT2, TMEM220, PCYOX1L, SLC17A2, RP11-810P12.1, MTND4P26, PRR34, VPS26B, GS1-21A4.2,
USP17L10, HLA-DRB7, CCND2P1, DHX30, RP1-164F3.8, GOT2P3, RNF223, NCAPGP1, VEZF1P1, ABCG5, VSIG1, GOLGA6L5P, GLULP3, ENOSF1, CSRNP3, ITIH2, COX6B1P3, FAM47E-STBD1, CNN2P1, RP11-110J1.2, SAA4, STAT4, ATP6V0A1, RP11-318A15.7, ADM2,
SOX10, COX6B1P4, GADD45G, C1GALT1, UROC1, ZFAT, FRG1JP, THOC3, MTCO3P13, RP11-308D16.2, RP11-532F6.2, AKAP1, TMEM160, XXBAC-BPG116M5.17, CMTR1, ZNF646, RP1-152L7.5, DNAJC30, AC002069.5, TXNDC15, TMEM161B, FCN1, AKR1C4, RP11-423H2.1, GOT2P2,
DLGAP2, NABP1, RP11-320L11.2, FETUB, YWHAQP5, GLYATL1, MINAR2, POP5, TUBE1, CTD-2623N2.3, RPL21P122, AL358113.1, TSNARE1, NEIL1, EIF2S2P2, SMIM11, FAM20A, GOLGA8S, SIRT5, ENO1P4, ABHD14A-ACY1, TRIM61, LAG3, CPB2, HAO2,
MIXL1, ATE1OSP, SUPT7L, GLUD2, OXNAD1, NFX1, AAMDC, HABP2, AGXT2, PRPF18, RP5-1063M23.3, HOXB13, C2orf72, RCBTB2, QTRT2, RP11-58E21.1, ZNF2, SCML1, OPA3, RP3-472M2.2, DIPK2B, SLC60A2P1, GRM8, HSD17B13, DYNLT2B,
TTBK1, PIPOX, WNT2, GOT2, TARS2, AC073055.2, TEX101, STMND1, RP4-614O4.11, RPL18P10, AGMO, SETMAR, TSC1, AC002310.17, HBD, RP11-460N20.7, FAM151A, SAXO6, MYL10, APOM, MSX1, CD48, LRRN4CL, RP11-315D16.2, CFL1P3
